Structure: B.ar
Species: Caenorhabditis elegans
Database: WormBase anatomy annotations
Description: post-embryonic cell of pedigree B.ar
Identifier: WBbt:0007059
Parent terms: is a post-embryonic cell

Genes expressed here (2):
- lin-17 (Frizzled-4): WBPaper00002543
- lin-29 (C2H2-type domain-containing protein;Zinc finger transcription factor lin-29): WBPaper00003403
